Organism: Homo sapiens
Source: miEAA, NPInter mature

microRNAs (55):
- hsa-miR-106a-3p
- hsa-miR-106b-3p
- hsa-miR-1243
- hsa-miR-127-3p
- hsa-miR-1279
- hsa-miR-1283
- hsa-miR-1284
- hsa-miR-130a-3p
- hsa-miR-1321
- hsa-miR-142-3p
- hsa-miR-146a-3p
- hsa-miR-149-3p
- hsa-miR-17-3p
- hsa-miR-186-3p
- hsa-miR-187-3p
- hsa-miR-20a-3p
- hsa-miR-20b-3p
- hsa-miR-217-5p
- hsa-miR-223-3p
- hsa-miR-23a-3p
- hsa-miR-23b-3p
- hsa-miR-25-3p
- hsa-miR-299-3p
- hsa-miR-300
- hsa-miR-3145-3p
- hsa-miR-3154
- hsa-miR-3190-5p
- hsa-miR-32-3p
- hsa-miR-34b-3p
- hsa-miR-363-3p
- hsa-miR-367-3p
- hsa-miR-381-3p
- hsa-miR-4271
- hsa-miR-4275
- hsa-miR-491-3p
- hsa-miR-519d-3p
- hsa-miR-520d-3p
- hsa-miR-520g-3p
- hsa-miR-520h
- hsa-miR-524-3p
- hsa-miR-526b-3p
- hsa-miR-548a-3p
- hsa-miR-548c-3p
- hsa-miR-548e-3p
- hsa-miR-548f-3p
- hsa-miR-548t-5p
- hsa-miR-551b-3p
- hsa-miR-561-3p
- hsa-miR-583
- hsa-miR-6807-3p
- hsa-miR-767-3p
- hsa-miR-885-3p
- hsa-miR-92a-1-5p
- hsa-miR-92b-3p
- hsa-miR-93-3p

microRNA set: SDC2
